Gene list: PMC9685809-DataSheet 2.pdf-46-TP53 TP53
Species: Homo sapiens
Database: Enrichr library Rummagene transcription factors
Study: PMC9685809
Set type: gene sets mined from supplementary tables of open-access papers
Resource: https://rummagene.com/

Genes (31):
AIP, ALK, AMER1, APC, ARAF, BRCA2, CDK12, CTCF, EMSY, EPHA3, FANCC, FGFR3, FLCN, KMT2A, KRAS, MED12, NRAS, PBRM1, PGR, PIK3CA, POLE, PREX2, PRSS1, PRSS2, PRSS3,
PRSS3P2, RAD50, RB1, RPTOR, TP53, XPC
